Organism: Homo sapiens
Source: miEAA, GO Annotations indirect mature

microRNAs (236):
hsa-let-7a-3p, hsa-let-7b-3p, hsa-let-7b-5p, hsa-let-7f-1-3p, hsa-let-7f-2-3p, hsa-miR-106a-5p, hsa-miR-106b-5p, hsa-miR-1185-1-3p, hsa-miR-1185-2-3p, hsa-miR-1193, hsa-miR-1205, hsa-miR-122-3p, hsa-miR-1229-3p, hsa-miR-1233-5p, hsa-miR-1237-3p, hsa-miR-1247-3p, hsa-miR-1264, hsa-miR-1277-5p, hsa-miR-1281, hsa-miR-129-5p, hsa-miR-1297, hsa-miR-1301-3p, hsa-miR-1304-3p, hsa-miR-1307-3p, hsa-miR-130a-3p,
hsa-miR-130b-3p, hsa-miR-1343-3p, hsa-miR-138-5p, hsa-miR-1468-3p, hsa-miR-1470, hsa-miR-149-5p, hsa-miR-150-5p, hsa-miR-15a-5p, hsa-miR-15b-5p, hsa-miR-16-5p, hsa-miR-17-5p, hsa-miR-186-3p, hsa-miR-18a-3p, hsa-miR-1908-5p, hsa-miR-1909-3p, hsa-miR-190a-3p, hsa-miR-1913, hsa-miR-1915-5p, hsa-miR-192-5p, hsa-miR-193b-3p, hsa-miR-195-5p, hsa-miR-197-3p, hsa-miR-1976, hsa-miR-19a-3p, hsa-miR-19b-3p,
hsa-miR-20a-5p, hsa-miR-20b-5p, hsa-miR-210-3p, hsa-miR-210-5p, hsa-miR-2355-3p, hsa-miR-2392, hsa-miR-23a-5p, hsa-miR-23b-5p, hsa-miR-26a-5p, hsa-miR-26b-5p, hsa-miR-296-5p, hsa-miR-301a-3p, hsa-miR-301b-3p, hsa-miR-302a-3p, hsa-miR-302b-3p, hsa-miR-302c-3p, hsa-miR-302d-3p, hsa-miR-302e, hsa-miR-30c-1-3p, hsa-miR-30c-2-3p, hsa-miR-30c-5p, hsa-miR-3148, hsa-miR-3151-3p, hsa-miR-3192-3p, hsa-miR-320a-3p,
hsa-miR-324-3p, hsa-miR-324-5p, hsa-miR-338-5p, hsa-miR-339-5p, hsa-miR-3613-3p, hsa-miR-3650, hsa-miR-3652, hsa-miR-3657, hsa-miR-3666, hsa-miR-3667-3p, hsa-miR-3689d, hsa-miR-372-3p, hsa-miR-373-3p, hsa-miR-376a-5p, hsa-miR-378a-5p, hsa-miR-381-5p, hsa-miR-3919, hsa-miR-3944-5p, hsa-miR-424-5p, hsa-miR-4258, hsa-miR-4279, hsa-miR-4284, hsa-miR-4295, hsa-miR-4430, hsa-miR-4433a-3p,
hsa-miR-4433b-3p, hsa-miR-4456, hsa-miR-4465, hsa-miR-4485-5p, hsa-miR-4487, hsa-miR-4505, hsa-miR-4519, hsa-miR-454-3p, hsa-miR-4633-3p, hsa-miR-4638-5p, hsa-miR-4646-3p, hsa-miR-4660, hsa-miR-4662a-5p, hsa-miR-4667-3p, hsa-miR-4668-5p, hsa-miR-4669, hsa-miR-4676-5p, hsa-miR-4679, hsa-miR-4700-3p, hsa-miR-4722-3p, hsa-miR-4731-5p, hsa-miR-4749-3p, hsa-miR-4762-3p, hsa-miR-4772-3p, hsa-miR-4789-5p,
hsa-miR-495-3p, hsa-miR-497-5p, hsa-miR-498-5p, hsa-miR-5011-5p, hsa-miR-502-5p, hsa-miR-5047, hsa-miR-5089-5p, hsa-miR-512-3p, hsa-miR-519a-3p, hsa-miR-519b-3p, hsa-miR-519c-3p, hsa-miR-519d-3p, hsa-miR-520a-3p, hsa-miR-520b-3p, hsa-miR-520c-3p, hsa-miR-520d-3p, hsa-miR-520e-3p, hsa-miR-520g-3p, hsa-miR-520h, hsa-miR-526b-3p, hsa-miR-541-3p, hsa-miR-548aj-5p, hsa-miR-548aw, hsa-miR-548az-5p, hsa-miR-548f-5p,
hsa-miR-548g-5p, hsa-miR-548t-5p, hsa-miR-548x-5p, hsa-miR-5584-5p, hsa-miR-5589-5p, hsa-miR-562, hsa-miR-5688, hsa-miR-5692a, hsa-miR-5693, hsa-miR-5697, hsa-miR-575, hsa-miR-5787, hsa-miR-598-3p, hsa-miR-6081, hsa-miR-6132, hsa-miR-6134, hsa-miR-615-3p, hsa-miR-619-5p, hsa-miR-640, hsa-miR-6500-5p, hsa-miR-6504-3p, hsa-miR-6506-5p, hsa-miR-6510-5p, hsa-miR-6513-3p, hsa-miR-654-5p,
hsa-miR-663a, hsa-miR-6722-3p, hsa-miR-6727-3p, hsa-miR-6731-5p, hsa-miR-6734-3p, hsa-miR-6741-3p, hsa-miR-6742-3p, hsa-miR-6747-3p, hsa-miR-6750-5p, hsa-miR-6751-5p, hsa-miR-6752-5p, hsa-miR-6757-5p, hsa-miR-6759-3p, hsa-miR-676-3p, hsa-miR-6769a-5p, hsa-miR-6769b-5p, hsa-miR-6778-3p, hsa-miR-6778-5p, hsa-miR-6783-3p, hsa-miR-6787-5p, hsa-miR-6788-5p, hsa-miR-6799-5p, hsa-miR-6803-5p, hsa-miR-6807-5p, hsa-miR-6814-5p,
hsa-miR-6822-5p, hsa-miR-6828-5p, hsa-miR-6835-5p, hsa-miR-6836-5p, hsa-miR-6838-5p, hsa-miR-6841-3p, hsa-miR-6842-3p, hsa-miR-6842-5p, hsa-miR-6843-3p, hsa-miR-6848-3p, hsa-miR-6849-3p, hsa-miR-6851-5p, hsa-miR-6852-5p, hsa-miR-6858-3p, hsa-miR-6867-5p, hsa-miR-6874-5p, hsa-miR-6878-5p, hsa-miR-6887-3p, hsa-miR-6890-3p, hsa-miR-7-1-3p, hsa-miR-7-2-3p, hsa-miR-7-5p, hsa-miR-7110-5p, hsa-miR-7151-3p, hsa-miR-7704,
hsa-miR-8055, hsa-miR-8062, hsa-miR-8070, hsa-miR-8085, hsa-miR-92a-2-5p, hsa-miR-92a-3p, hsa-miR-93-3p, hsa-miR-93-5p, hsa-miR-939-3p, hsa-miR-98-3p, hsa-miR-99a-3p

microRNA set: RPAP3/R2TP/prefoldin-like complex (GO:1990062)
